BCAR1
Homo sapiens, miEAA, NPInter mature

microRNAs (7):
- hsa-miR-221-3p
- hsa-miR-23c
- hsa-miR-376a-3p
- hsa-miR-23a-3p
- hsa-miR-376b-3p
- hsa-miR-23b-3p
- hsa-miR-9-5p
